Organism: Homo sapiens
Source: Harmonizome dataset InterPro Predicted Protein Domain Annotations
Set type: protein domain
Association: protein-protein domain associations by sequence similarity to domain signatures
Measurement: association by computational motif search

Genes (26):
AP1M1, AP1M2, AP1S1, AP1S2, AP1S3, AP2M1, AP2S1, AP3M1, AP3M2, AP3S1, AP3S2, AP4M1, AP4S1, ARCN1, COPZ1, COPZ2, SEC22A, SEC22B, SEC22C, SRPRA, TRAPPC1, TRAPPC2, TRAPPC2L, TRAPPC4, VAMP7,
YKT6

Gene set: Longin-like domain
Link: https://www.ebi.ac.uk/interpro/entry/IPR011012
